PFOCR Pathways 2023
Organism: Homo sapiens
Source: Enrichr
Each entry lists genes read from a pathway figure of a published paper.

ADH5, TPI1, TAL1, ENO1B, ENO1 (PMC4325158 F3)
CCR2, CCL21D, GM13304, VEGFC, CCR7, CCL21A, CCL21B, GM10591 (PMC4339430 F6)
TLR2, IL22, IL22B, IRF3, IFNG (PMC4452102 F1)
IL22, APC, STAT1, STAT3, IL22B (PMC4485330 F1)
HSD3B6, HSD3B3, HSD17B1, CYP11A1, HSD3B2 (PMC4523383 F1)
PNP, PNP2, XDH, ADA, APRT (PMC4560835 F1)
RNASEL, OAS1A, BCL2, BAX, OAS1G (PMC4581211 F8)
BAG6, TPR, SGTA, GM44504, UBL4A (PMC4582187 F7)
MDH2, GAPDH-PS15, GAPDH, C2, PDC (PMC4623399 F6)
IL22, IL21, APC, IL22B, GATA3 (PMC4633791 F2)
CYP4X1, CYP4F18, CYP4A31, CYP4A10, CYP4A32, LOX (PMC4667791 F5)
IL22, CD4, TH, IL22B, GC (PMC4682887 F1)
IL22, CD4, IL22B, AHR, PDC (PMC4693877 F2)
PIGQ, PDHB, GAPDH-PS15, DLAT, GAPDH (PMC4762141 F4)
FAS, GAPDH-PS15, OTP, GAPDH, PDC (PMC4766428 F2)
IMPDH1, IMPDH2, GMPR, GMPS (PMC4792095 F1)
TDG, TET3, TET2, TET1, TDG-PS (PMC4826392 F3)
SREBF1, CCNB1-PS, CCNB1, CCND1, HBP1 (PMC4882277 F7)
PSMC5, SCRIB, SHOC2, ERBIN, PPIC (PMC4988449 F1)
SMAD3, SMAD2, SMAD4, KLF10, SMAD7 (PMC3104724 F2)
SULT2A1, CYP17A1, HSD3B1, CYP11A1, SULT2A6, SULT2A5, SULT2A4 (PMC4965458 F2)
RDH16F2, RDH9, RDH10, RDH16, RDH5, BCO1, RDH19 (PMC4989114 F10)
ATF1, CREM, JUNB, PDK1, ATF1-PS (PMC5006949 F4)
CBS, GLO1, GAPDH-PS15, GAPDH, CS (PMC5040710 F8)
DNMT3A, DNMT3B, TDG, DNMT1, TDG-PS (PMC5076483 F4)
STXBP1, NFASC, ENO1B, ENO1, CALR (PMC5118702 F5)
IL11, GM13305, STAT3, IL11RA2, IL11RA1 (PMC5138853 F6)
SMS-PS, ODC1, SMS, SRM, SAT1 (PMC5173117 F3)
SMS-PS, SMS, AGMAT, SRM, SAT1 (PMC5293538 F1)
IL22, IL21, TH, IL22B, TNF (PMC5329042 F2)
SMAD3, SMAD2, TF, SMAD4, TRF, SMAD7 (PMC7175140 F3)
PNP, ADSL, PNP2, ADA, APRT (PMC5362561 F1)
IL22, STAT1, STAT3, IL22B, JAK3 (PMC5390009 F1)
DAP, GAPDH-PS15, TYR, GAPDH, PDC (PMC5390489 F5)
CCL21D, CD40, IL6, GM13304, CCL21A, CCL21B, RELB, GM10591 (PMC5413074 F6)
C4B, TCN1, C4A, C2, C3 (PMC5427104 F1)
TH, PPARA, ESD, ESD-PS, PPARG (PMC5429720 F6)
GSTP2, GSTP-PS, GSTP1, CYP1A1, CYP1B1, COMT (PMC5539950 F1)
LDHA, GAPDH-PS15, PDK1, HK1, GAPDH (PMC5555084 F1)
PNP, FPGS, GGH, PNP2, DHFR (PMC5641214 F2)
